Transcription factor: F23B12.7 (uncharacterized protein)
Species: Caenorhabditis elegans
Database: TransmiR v3, ChIP-seq

Level 1: binding at a predicted promoter (3):
cel-mir-249 cel-mir-354 cel-mir-356a
